Organism: Homo sapiens
Source: Harmonizome dataset COMPARTMENTS Text-mining Protein Localization Evidence Scores
Set type: cellular component
Association: protein-cellular component associations from automated text-mining of biomedical literature
Measurement: association by text-mining

Genes (14):
- WNT9A (Wnt family member 9A)
- ITGB5 (integrin subunit beta 5)
- WIF1 (Wnt inhibitory factor 1)
- NECTIN1 (nectin cell adhesion molecule 1)
- WNT7A (Wnt family member 7A)
- MATK (megakaryocyte-associated tyrosine kinase)
- KLK11 (kallikrein related peptidase 11)
- WNT11 (Wnt family member 11)
- EFNA5 (ephrin A5)
- MFGE8 (milk fat globule EGF and factor V/VIII domain containing)
- WNT5A (Wnt family member 5A)
- WNT3A (Wnt family member 3A)
- CDSN (corneodesmosin)
- FN1 (fibronectin 1)

Gene set: hyaline layer
A multilayered extraembryonic matrix that functions as a substrate for cell adhesion through early development. It is thought to protect and lubricate the embryo, stabilize the blastomeres during morphogenesis, and regulate nutrient intake. The major constituent of the hyaline layer is the protein hyalin. This matrix has been found in echinoderms. (Gene Ontology, GO_0033166)
